Organism: Sus scrofa
Source: Gene Ontology annotations
Aspect: molecular function
Evidence codes: IEA electronic annotation

Genes annotated directly (2):
- OXSM (3-oxoacyl-ACP synthase, mitochondrial): enables, IEA
- FASN (fatty acid synthase): enables, IEA

GO term: 3-oxoacyl-[acyl-carrier-protein] synthase activity
Catalysis of the reaction: acyl-[acyl-carrier protein] + malonyl-[acyl-carrier protein] = 3-oxoacyl-[acyl-carrier protein] + CO2 + [acyl-carrier protein].
Identifier: GO:0004315
Synonyms: 3-oxoacyl-[acyl-carrier protein] synthase activity; 3-oxoacyl-ACP synthase activity; ketoacyl-ACP synthase activity
Parent terms: is a acyltransferase activity, transferring groups other than amino-acyl groups
